male organism
Danio rerio, ZFIN single-gene phenotypes, by affected structure or process

Gonochoristic organism that can produce male gametes.

Identifier: ZFA:0000242
Parent terms: is a whole organism
Child terms with annotated genes: testis (99); pectoral fin breeding tubercle (1)
Aspect: zebrafish anatomy

Genes whose perturbation gives this phenotype (139):
- ythdc2 (YTH domain containing 2): (seminiferous tubule non-functional) ythdc2<ug801/ug801> ZDB-PUB-220320-9; (male sterile) ythdc2<ug801/ug801> ZDB-PUB-220320-9
- lpgat1 (lysophosphatidylglycerol acyltransferase 1): (decreased male fertility) lpgat1<zf3666/+> (AB) ZDB-PUB-220506-13; (decreased male fertility) lpgat1<zf3665/+> (AB) ZDB-PUB-220506-13
- socs1a (suppressor of cytokine signaling 1a): (has extra parts of type liver lipid droplet) socs1a<ihb29/ihb29> (AB) ZDB-PUB-150312-1; (has extra parts of type liver lipid droplet) socs1a<ihb33/ihb33> (AB) ZDB-PUB-150312-1
- igf1 (insulin like growth factor 1): (liver increased amount) igf1<zf3739/zf3739> ZDB-PUB-220816-1; (liver decreased amount) igf1<zf3739/zf3739> ZDB-PUB-220816-1; (decreased weight) igf1<zf3739/zf3739> ZDB-PUB-220816-1; 1 more
- disc1 (DISC1 scaffold protein): (locomotory exploration behavior increased process quality) disc1<biz101/biz101> ZDB-PUB-230707-39
- b9d2 (B9 domain containing 2): (male sterile) b9d2<uab17/uab17> (AB) ZDB-PUB-221220-6
- llgl1 (LLGL scribble cell polarity complex component 1): (heart decreased functionality) llgl1<mw83/mw83> ZDB-PUB-200828-4
- dhfr (dihydrofolate reductase): (decreased male fertility) dhfr<zf3812/zf3812> (TU) ZDB-PUB-220104-18
- cnr2 (cannabinoid receptor 2): (liver decreased amount) cnr2<zf680/zf680> (TU) ZDB-PUB-160218-3
- cavin4b (caveolae associated protein 4b): (decreased mass) cavin4b<s983/s983> ZDB-PUB-160614-5; (decreased length) cavin4b<s983/s983> ZDB-PUB-160614-5
- fshb (follicle stimulating hormone subunit beta): (hypophysis decreased amount) fshb<ihb351/ihb351> ZDB-PUB-180913-14
- lepb (leptin b): (glomerular basement membrane increased thickness) lepb<ibl55/ibl55> (AB/TL) ZDB-PUB-210312-12; (pronephric capsular space increased area) lepb<ibl55/ibl55> (AB/TL) ZDB-PUB-210312-12; (pronephric capsular space increased area) lepb<ibl54/ibl54> (AB/TL) ZDB-PUB-210312-12; 8 more
- zbtb24 (zinc finger and BTB domain containing 24): (sterile) zbtb24<mk22/mk22> ZDB-PUB-181130-8
- dio2 (iodothyronine deiodinase 2): (skeletal muscle decreased amount) dio2<lv2/lv2> (AB) ZDB-PUB-190911-10; (digestive system decreased amount) dio2<lv2/lv2> (AB) ZDB-PUB-190911-10; (increased concentration blood glucose) dio2<lv1/lv1> (AB) ZDB-PUB-190911-10; 10 more
- blm (BLM RecQ like helicase): (spermatogenesis decreased process quality) blm<elu10/elu10> (AB) ZDB-PUB-220420-2; (male sterile) blm<kh53/kh53> ZDB-PUB-210815-5; (decreased male fertility) blm<elu10/elu10> (AB) ZDB-PUB-220420-2
- abcc12 (ATP binding cassette subfamily C member 12): (intrahepatic bile duct decreased amount) abcc12<ci203/ci203>; um14Tg ZDB-PUB-210328-3; (spleen increased size) abcc12<ci203/ci203> ZDB-PUB-210328-3; (decreased length) abcc12<ci203/ci203> ZDB-PUB-210328-3; 1 more
- cyp11a1.2 (cytochrome P450 family 11 subfamily A member 1, tandem duplicate 2): (decreased fecundity) cyp11a1.2<ihb317/ihb317> (AB) ZDB-PUB-211222-9; (male sterile) cyp11a1.2<sh565/sh565> ZDB-PUB-191108-25; (seminiferous tubule disorganized) cyp11a1.2<sh565/sh565> ZDB-PUB-191108-25; 5 more
- igf2bp3 (insulin like growth factor 2 mRNA binding protein 3): (ratio female organism) igf2bp3<ws001/ws001> (TU) ZDB-PUB-210703-41; (ratio female organism) igf2bp3<la020659Tg/la020659Tg> ZDB-PUB-210703-41
- shank2b (SH3 and multiple ankyrin repeat domains 2b): (spleen decreased amount) shank2b<zf3937/zf3937> (TU) ZDB-PUB-230212-31; (social behavior disrupted) shank2b<zf3937/zf3937> (TU) ZDB-PUB-230212-31; (brain decreased amount) shank2b<zf3937/zf3937> (TU) ZDB-PUB-230212-31; 5 more
- dazl (deleted in azoospermia like): (male sterile) dazl<ae57/+>; dazl<mu12/+> ZDB-PUB-210317-5
- pex2 (peroxisomal biogenesis factor 2): (male sterile) pex2<gf2/gf2> (RW) ZDB-PUB-210522-2; (male sterile) pex2<gf1/gf1> (RW) ZDB-PUB-210522-2
- ctns (cystinosin, lysosomal cystine transporter): (renal glomerular capsule increased area) ctns<sa14661/sa14661> (AB) ZDB-PUB-210911-11
- pparg (peroxisome proliferator-activated receptor gamma): (hepatocyte transparent) pparg<zf3729/zf3729> (AB) ZDB-PUB-220316-10; (intestine decreased amount) pparg<ecn6/ecn6> (AB) ZDB-PUB-220419-9; (liver decreased amount) pparg<ecn6/ecn6> (AB) ZDB-PUB-220419-9; 4 more
- ikbkb (inhibitor of nuclear factor kappa B kinase subunit beta): (breeding tubercle deformed) ikbkb<sq302/sq302> ZDB-PUB-170817-11; (breeding tubercle decreased amount) ikbkb<sq302/sq302> ZDB-PUB-170817-11
- ube2t (ubiquitin-conjugating enzyme E2T (putative)): (increased amount) ube2t<hg70/hg70> ZDB-PUB-181213-8
- igf3 (insulin-like growth factor 3): (ratio female organism) igf3<zf3496/zf3496> (AB) ZDB-PUB-201208-32
- ambra1b (autophagy and beclin 1 regulator 1b): (mating decreased process quality) ambra1b<ia36/ia36> ZDB-PUB-230429-46
- gsdf (gonadal somatic cell derived factor): (testis increased size) gsdf<b1279/b1279> ZDB-PUB-170901-4
- atp7b (ATPase copper transporting beta): (copper cation increased amount) atp7b<zf3391/zf3391> (TU) ZDB-PUB-200526-5; (swimming decreased linear velocity) atp7b<zf3390/zf3390> (TU) ZDB-PUB-200526-5; (decreased thickness) atp7b<zf3390/zf3390> (TU) ZDB-PUB-200526-5; 2 more
- tmem67 (transmembrane protein 67): (male sterile) tmem67<uab14/uab14> (AB) ZDB-PUB-221220-6
- dyrk1aa (dual-specificity tyrosine-(Y)-phosphorylation regulated kinase 1A, a): (social behavior occurrence) dyrk1aa<krb1/+> ZDB-PUB-190507-46; (biological process involved in interspecies interaction between organisms disrupted) dyrk1aa<krb1/+> ZDB-PUB-190507-46; (swimming increased duration) dyrk1aa<krb1/+> ZDB-PUB-190507-46; 1 more
- egfra (epidermal growth factor receptor a (erythroblastic leukemia viral (v-erb-b) oncogene homolog, avian)): (decreased weight) egfra<umo21/umo21> (AB) ZDB-PUB-220204-3; (decreased length) egfra<umo21/umo21> (AB) ZDB-PUB-220204-3
- amh (anti-Mullerian hormone): (pleuroperitoneal cavity increased size) amh<b1375/b1375> (AB) ZDB-PUB-190811-4; (decreased fecundity) amh<ihb397/ihb397> (AB) ZDB-PUB-170913-7; (pleuroperitoneal cavity increased size) amh<ihb397/ihb397> (AB) ZDB-PUB-170913-7; 6 more
- urp2 (urotensin II-related peptide): (vertebral column bent) urp2<mhn4/mhn4> ZDB-PUB-230204-19
- cyp19a1a (cytochrome P450 family 19 subfamily A member 1a): (testosterone increased amount) cyp19a1a<zf1031/zf1031> (AB) ZDB-PUB-170603-3; (11-oxotestosterone increased amount) cyp19a1a<zf1031/zf1031> (AB) ZDB-PUB-170603-3; (increased amount) cyp19a1a<umo5/+> (AB) ZDB-PUB-200201-4; 2 more
- necab2 (N-terminal EF-hand calcium binding protein 2): (social behavior decreased process quality) necab2<s4301/s4301> ZDB-PUB-220802-2
- esr1 (estrogen receptor 1): (ratio female organism) esr1<umo10/umo10> ZDB-PUB-170412-2; (increased amount) esr1<umo10/umo10> ZDB-PUB-170412-2
- e2f5 (E2F transcription factor 5): (decreased male fertility) e2f5<ouc2021/ouc2021> ZDB-PUB-200403-138; (decreased male fertility) e2f5<ouc2019/ouc2019> ZDB-PUB-200403-138; (decreased male fertility) e2f5<ouc2020/ouc2020> ZDB-PUB-200403-138
- prmt5 (protein arginine methyltransferase 5): (decreased fecundity) prmt5<ihb1994/ihb1994> (AB) ZDB-PUB-190920-3
- tesmin (testis expressed metallothionein like protein): (increased length) tesmin<zf3606/zf3606> (AB) ZDB-PUB-220317-5; (increased weight) tesmin<zf3606/zf3606> (AB) ZDB-PUB-220317-5
- galt (galactose-1-phosphate uridylyltransferase): (decreased male fertility) galt<zf2028/zf2028> ZDB-PUB-170916-4; (decreased male fertility) galt<zf2029/zf2029> ZDB-PUB-170916-4
- mlh1 (mutL homolog 1, colon cancer, nonpolyposis type 2 (E. coli)): (decreased male fertility) mlh1<hu1919/hu1919> (TL) ZDB-PUB-080227-5; (triploid) mlh1<hu1919/hu1919> (AB/TL) ZDB-PUB-070210-16; (decreased male fertility) mlh1<hu1919/hu1919> (AB/TL) ZDB-PUB-070210-16; 1 more
- rest (RE1-silencing transcription factor): (decreased male fertility) rest<sbu29/sbu29> ZDB-PUB-150226-7
- fgfr1a (fibroblast growth factor receptor 1a): (aggressive behavior increased duration) fgfr1a<t2227/t2227> ZDB-PUB-111013-15
- tmem218 (transmembrane protein 218): (fin low brightness) tmem218<zf3603/zf3603>; li1Tg (AB/TL) ZDB-PUB-220210-4; (decreased thickness) tmem218<zf3603/zf3603>; li1Tg (AB/TL) ZDB-PUB-220210-4
- palb2 (partner and localizer of BRCA2): (increased amount) palb2<hg62/hg62> ZDB-PUB-181213-8
- foxn3 (forkhead box N3): (liver increased amount) foxn3<z111/+> (WIK) ZDB-PUB-180713-10; (liver decreased amount) foxn3<z111/+> (WIK) ZDB-PUB-180713-10
- bmpr2a (bone morphogenetic protein receptor type 2a): (increased weight) bmpr2a<umo25/umo25> (AB) ZDB-PUB-201020-25
- slx4 (SLX4 structure-specific endonuclease subunit homolog (S. cerevisiae)): (increased amount) slx4<hg66/hg66> ZDB-PUB-181213-8; (increased amount) slx4<hg67/hg67> ZDB-PUB-181213-8
- wnt4 (wingless-type MMTV integration site family, member 4): (ratio female organism) wnt4<fh294/fh294> (AB) ZDB-PUB-181118-15; (increased amount) wnt4<uc55/uc55> (AB) ZDB-PUB-181118-15; (ratio female organism) wnt4<uc55/uc55> (AB) ZDB-PUB-181118-15; 3 more
- foxp3a (forkhead box P3a): (decreased weight) foxp3a<ihb419/ihb419> (AB) ZDB-PUB-201215-4; (decreased length) foxp3a<ihb419/ihb419> (AB) ZDB-PUB-201215-4
- tshba (thyroid stimulating hormone subunit beta a): (pectoral fin breeding tubercle absence of anatomical entity) tshba<ihb570/ihb570> (AB) ZDB-PUB-210828-23
- atg7 (ATG7 autophagy related 7 homolog (S. cerevisiae)): (liver increased amount) atg7<hza54/+> (AB) ZDB-PUB-200229-2; (liver increased amount) atg7<hza55/+> (AB) ZDB-PUB-200229-2; (liver decreased amount) atg7<hza54/+> (AB) ZDB-PUB-200229-2; 3 more
- cyp17a1 (cytochrome P450 family 17 subfamily A member 1): (blood increased amount) cyp17a1<ihb144/ihb144> (AB) ZDB-PUB-180913-14; (increased amount) cyp17a1<ihb144/ihb144> (AB) ZDB-PUB-180913-14; (hypophysis increased amount) cyp17a1<ihb144/ihb144> (AB) ZDB-PUB-180913-14
- stat5a (signal transducer and activator of transcription 5a): (decreased length) stat5a<mdu022/mdu022> ZDB-PUB-230331-45; (decreased length) stat5a<mdu032/mdu032> ZDB-PUB-230904-64; (decreased weight) stat5a<mdu032/mdu032> ZDB-PUB-230904-64; 4 more
- cyp17a2 (cytochrome P450, family 17, subfamily A, polypeptide 2): (cortisol decreased amount) cyp17a2<zf3680/zf3680> (AB) ZDB-PUB-220624-2; (progesterone increased amount) cyp17a2<zf3680/zf3680> (AB) ZDB-PUB-220624-2; (11-oxotestosterone increased amount) cyp17a2<zf3680/zf3680> (AB) ZDB-PUB-220624-2; 4 more
- tdrd12 (tudor domain containing 12): (sterile) tdrd12<ihb223/ihb223> ZDB-PUB-170608-4; (increased amount) tdrd12<ihb223/ihb223> ZDB-PUB-170608-4
- figla (folliculogenesis specific bHLH transcription factor): (increased amount) figla<umo14/umo14> (AB) ZDB-PUB-180906-10
- nr1h3 (nuclear receptor subfamily 1, group H, member 3): (liver decreased amount) nr1h3<z101a/z101a> ZDB-PUB-170526-21; (intestine increased amount) nr1h3<z101a/z101a> ZDB-PUB-170526-21; (intestine decreased amount) nr1h3<z101a/z101a> ZDB-PUB-170526-21
- mpi (mannose phosphate isomerase): (liver fibrotic) mpi<mss7/+> ZDB-PUB-190425-15
- fancd2 (FA complementation group D2): (increased amount) fancd2<hg47/hg47> ZDB-PUB-181213-8
- fanca (FA complementation group A): (increased amount) fanca<hg40/hg40> ZDB-PUB-181213-8; (increased amount) fanca<hg41/hg41> ZDB-PUB-181213-8
- lepr (leptin receptor): (liver decreased amount) lepr<zf3068/zf3068> ZDB-PUB-190206-5; (skeletal muscle decreased mass) lepr<zf3068/zf3068> ZDB-PUB-190206-5; (increased length) lepr<vu625/vu625> ZDB-PUB-210716-17; 2 more
- becn1 (beclin 1, autophagy related): (liver increased amount) becn1<hza56/+> (AB) ZDB-PUB-200229-2; (liver decreased amount) becn1<hza56/+> (AB) ZDB-PUB-200229-2; (liver increased size) becn1<hza56/+> (AB) ZDB-PUB-200229-2; 12 more
- trpa1b (transient receptor potential cation channel, subfamily A, member 1b): (increased ratio female organism) trpa1b<sou18/sou18> (AB) ZDB-PUB-241127-12
- dmrt1 (doublesex and mab-3 related transcription factor 1): (male sterile) dmrt1<ihb399/ihb399> (AB) ZDB-PUB-170913-7; (decreased amount) dmrt1<umo15/umo15> (AB) ZDB-PUB-200201-4; (male sterile) dmrt1<ihb400/ihb400> (AB) ZDB-PUB-170913-7; 3 more
- brip1 (BRCA1 interacting DNA helicase 1): (decreased fertility) brip1<hg56/hg56> ZDB-PUB-181213-8; (increased amount) brip1<hg57/hg57> ZDB-PUB-181213-8; (increased amount) brip1<hg56/hg56> ZDB-PUB-181213-8
- fancc (FA complementation group C): (increased amount) fancc<hg43/hg43> ZDB-PUB-181213-8
- esr2a (estrogen receptor 2a): (increased amount) esr2a<umo11/umo11> ZDB-PUB-170412-2; (ratio female organism) esr2a<umo11/umo11> ZDB-PUB-170412-2
- adamts9 (ADAM metallopeptidase with thrombospondin type 1 motif, 9): (gonad distended) adamts9<ecu9/ecu9> (TU) ZDB-PUB-190406-18; (gonad has fewer parts of type spermatogenic cyst) adamts9<ecu9/ecu9> (TU) ZDB-PUB-190406-18; (color pattern) adamts9<ecu9/ecu9> (TU) ZDB-PUB-190406-18; 7 more
- vip (vasoactive intestinal peptide): (decreased fecundity) vip<zf3996/zf3996> (TU) ZDB-PUB-240711-5; (decreased male fertility) vip<zf3996/zf3996> (TU) ZDB-PUB-240711-5
- gdf9 (growth differentiation factor 9): (increased amount) WT + MO1-gdf9 ZDB-PUB-170217-5
- wfs1b (Wolfram syndrome 1b (wolframin)): (decreased male fertility) wfs1b<sa16422/sa16422> (AB) ZDB-PUB-211019-4
- stat5b (signal transducer and activator of transcription 5b): (liver decreased amount) stat5b<ihb396/ihb396> ZDB-PUB-180616-5; (liver increased amount) stat5b<ihb396/ihb396> ZDB-PUB-180616-5
- uts2r3 (urotensin-2 receptor 3): (vertebral column curved) uts2r3<b1436/b1436> (AB) ZDB-PUB-221202-6; (skeletal system development decreased process quality) uts2r3<b1436/b1436> (AB) ZDB-PUB-221202-6; (vertebral column bent) uts2r3<mhn5/mhn5> ZDB-PUB-230204-19
- kdm2aa (lysine demethylase 2A a): (increased amount) kdm2aa<sa9360/sa9360> ZDB-PUB-170815-1; (increased amount) kdm2aa<sa898/sa898> ZDB-PUB-170815-1
- tert (telomerase reverse transcriptase): (gut inflamed) tert<hu3430/hu3430> (AB) ZDB-PUB-130201-19; (decreased fertility) tert<hu3430/hu3430> (AB) ZDB-PUB-130201-19; (gut degenerate) tert<hu3430/hu3430> (AB) ZDB-PUB-130201-19; 17 more
- slc39a11 (solute carrier family 39, member 11): (skeletal muscle cell decreased amount) slc39a11<zju41/zju41> ZDB-PUB-240808-10; (DNA damage response increased process quality) slc39a11<zju41/zju41> ZDB-PUB-240808-10; (viability) slc39a11<zju41/zju41> ZDB-PUB-240808-10; 6 more
- cyp2r1 (cytochrome P450 family 2 subfamily R member 1): (lipid increased amount) cyp2r1<ihb153/ihb153> ZDB-PUB-170518-1
- inha (inhibin subunit alpha): (hypophysis increased amount) inha<umo19/umo19> (AB) ZDB-PUB-201015-9
- sycp2 (synaptonemal complex protein 2): (male sterile) sycp2<zf3287/zf3287> ZDB-PUB-200225-42; (male sterile) sycp2<t31556/+>; sycp2<zf3287/+> ZDB-PUB-200225-42
- sinhcaf (SIN3-HDAC complex associated factor): (increased ratio female organism) sinhcaf<ihb655/ihb655> (AB) ZDB-PUB-220510-20
- mettl3 (methyltransferase like 3): (hypophysis decreased amount) mettl3<ihb306/ihb306> (AB) ZDB-PUB-171204-45; (hypophysis decreased amount) mettl3<ihb307/ihb307> (AB) ZDB-PUB-171204-45
- ankle2 (ankyrin repeat and LEM domain containing 2): (male sterile) ankle2<oi5/oi5> (AB) ZDB-PUB-220809-14
- acd (ACD shelterin complex subunit and telomerase recruitment factor): (male sterile) acd<whu303/whu303> ZDB-PUB-220607-27
- fdx1b (ferredoxin 1b): (increased weight) fdx1b<uob205/uob205> ZDB-PUB-190724-7; (11beta-hydroxytestosterone decreased amount) fdx1b<uob205/uob205> ZDB-PUB-190724-7; (increased length) fdx1b<uob205/uob205> ZDB-PUB-190724-7; 5 more
- nr3c1 (nuclear receptor subfamily 3, group C, member 1 (glucocorticoid receptor)): (increased weight) nr3c1<ca401/ca401> ZDB-PUB-190403-12
- cyp1b1 (cytochrome P450 family 1 subfamily B member 1): (startle response decreased magnitude) cyp1b1<wh5/wh5> (AB) ZDB-PUB-250202-3
- rad51 (RAD51 recombinase): (male sterile) rad51<kh54/kh54> ZDB-PUB-210815-5; (male sterile) rad51<sa23805/sa23805> ZDB-PUB-170518-5; (male sterile) rad51<kh55/kh55> ZDB-PUB-210815-5
- spaca6 (sperm acrosome associated 6): (male sterile) spaca6<vbc12/vbc12> (AB/TL) ZDB-PUB-220110-2
- gnrh2 (gonadotropin releasing hormone 2): (brain decreased amount) gnrh2<zf3139/zf3139> ZDB-PUB-190406-19; (brain increased amount) gnrh2<zf3139/zf3139> ZDB-PUB-190406-19; (hypophysis decreased amount) gnrh2<zf3139/zf3139> ZDB-PUB-190406-19
- nedd8 (NEDD8 ubiquitin like modifier): (increased ratio female organism) nedd8<ihb1227/+> ZDB-PUB-201002-170
- fancl (FA complementation group L): (increased amount) fancl<hg59/hg59> ZDB-PUB-181213-8
- pkd2l1 (polycystic kidney disease 2-like 1): (vertebral column increased curvature) pkd2l1<icm02/icm02> ZDB-PUB-230405-52; (vertebral column increased curvature) pkd2l1<icm02/+> ZDB-PUB-230405-52; (vertebral column increased angle to trunk) pkd2l1<icm02/+> ZDB-PUB-230405-52; 1 more
- rad51c (RAD51 paralog C): (increased amount) rad51c<hg64/hg64> ZDB-PUB-181213-8; (increased amount) rad51c<hg65/hg65> ZDB-PUB-181213-8
- esr2b (estrogen receptor 2b): (increased amount) esr2b<umo13/umo13> ZDB-PUB-200201-4; (ratio female organism) esr2b<umo13/umo13> ZDB-PUB-200201-4; (ratio female organism) esr2b<umo13/umo13> ZDB-PUB-170412-2; 1 more
- scxa (scleraxis bHLH transcription factor a): (decreased weight) scxa<kg170/kg170> (AB) ZDB-PUB-190518-9
- ahr2 (aryl hydrocarbon receptor 2): (cranial vault decreased width) ahr2<uab147/uab147> (AB) ZDB-PUB-190326-12
- eng (endoglin): (increased ratio female organism) eng<ump11/ump11>; ko05Tg; la116Tg (AB) ZDB-PUB-230602-39; (increased ratio female organism) eng<ump11/ump11> (AB) ZDB-PUB-230602-39
- focad (focadhesin): (liver decreased amount) focad<imb6/imb6> (AB) ZDB-PUB-220723-2; (liver increased amount) focad<imb6/imb6> (AB) ZDB-PUB-220723-2; (brain absent) focad<imb6/imb6> (AB) ZDB-PUB-220723-2
- gh1 (growth hormone 1): (decreased size) gh1<umo9/umo9> (AB) ZDB-PUB-190123-5; (male sterile) gh1<umo9/umo9> (AB) ZDB-PUB-190123-5
- fanci (FA complementation group I): (increased amount) fanci<hg54/hg54> ZDB-PUB-181213-8
- duox (dual oxidase): (male sterile) duox<sa9892/sa9892> ZDB-PUB-190201-2
- fancb (FA complementation group B): (increased amount) fancb<hg42/hg42> ZDB-PUB-181213-8
- cep290 (centrosomal protein 290): (male sterile) cep290<uab18/uab18> (AB) ZDB-PUB-221220-6
- dcst1 (DC-STAMP domain containing 1): (decreased male fertility) dcst1<vbc14/vbc14> (AB/TL) ZDB-PUB-220409-8
- egf (epidermal growth factor): (decreased length) egf<umo20/umo20> (AB) ZDB-PUB-220204-3
- fancg (FA complementation group G): (increased amount) fancg<hg53/hg53> ZDB-PUB-181213-8
- cdk1 (cyclin dependent kinase 1): (increased weight) cdk1<zf4070/+> (AB) ZDB-PUB-240908-10
- cox7a2l (cytochrome c oxidase subunit 7A2 like): (fat cell increased size) cox7a2l<brn1/brn1> ZDB-PUB-200606-11; (fat cell increased size) cox7a2l<brn2/brn2> ZDB-PUB-200606-11; (adipose tissue increased volume) cox7a2l<brn2/brn2> ZDB-PUB-200606-11; 5 more
- tac3a (tachykinin precursor 3a): (brain decreased amount) tac3a<zf3619/zf3619> ZDB-PUB-210629-42
- cfap298 (cilia and flagella associated protein 298): (male sterile) cfap298<tm304/tm304> ZDB-PUB-160226-23
- cygb1 (cytoglobin 1): (liver increased amount) cygb1<uhh1/uhh1> (TU) ZDB-PUB-230810-43; (brain decreased amount) cygb1<uhh1/uhh1> (TU) ZDB-PUB-230810-43; (vertebral column kinked) cygb1<uhh1/uhh1> (TU) ZDB-PUB-230810-43; 2 more
- pgr (progesterone receptor): (hypophysis decreased amount) pgr<xmu1/xmu1> ZDB-PUB-160427-4
- gnrh3 (gonadotropin-releasing hormone 3): (increased amount) gnrh3<ihb605/ihb605> ZDB-PUB-191124-5
- cyp11c1 (cytochrome P450, family 11, subfamily C, polypeptide 1): (gonad increased amount) cyp11c1<ihb284/ihb284> (AB) ZDB-PUB-200403-205; (cortisol decreased amount) cyp11c1<ihb284/ihb284> (AB) ZDB-PUB-200403-205; (11-oxotestosterone decreased amount) cyp11c1<ihb284/ihb284> (AB) ZDB-PUB-200403-205
- fshr (follicle stimulating hormone receptor): (increased amount) fshr<umo3/umo3> ZDB-PUB-150521-1
- hspb7 (heat shock protein family B (small) member 7): (decreased life span) hspb7<wcm3/wcm3> ZDB-PUB-180115-2
- hsd11b2 (hydroxysteroid 11-beta dehydrogenase 2): (sterile) hsd11b2<ia33/ia33> (TU) ZDB-PUB-211129-59
- tp53 (tumor protein p53): (decreased amount) tp53<umo16/umo16> ZDB-PUB-180906-10
- epg5 (ectopic P-granules 5 autophagy tethering factor): (sexual reproduction decreased process quality) epg5<ia31/ia31> ZDB-PUB-220515-2; (decreased fertility) epg5<ia31/ia31> ZDB-PUB-220515-2; (reproductive behavior process quality) epg5<ia31/ia31> ZDB-PUB-220515-2; 1 more
- dnd1 (DND microRNA-mediated repression inhibitor 1): (brain decreased amount) WT + MO1-dnd1 ZDB-PUB-180207-19; (liver increased amount) WT + MO1-dnd1 ZDB-PUB-180207-19; (liver decreased amount) WT + MO1-dnd1 ZDB-PUB-180207-19; 2 more
- fancm (FA complementation group M): (increased amount) fancm<hg61/hg61> ZDB-PUB-181213-8; (increased amount) fancm<hg60/hg60> ZDB-PUB-181213-8
- ercc4 (ERCC excision repair 4, endonuclease catalytic subunit): (increased amount) ercc4<hg69/hg69> ZDB-PUB-181213-8; (increased amount) ercc4<hg68/hg68> ZDB-PUB-181213-8
- fancf (FA complementation group F): (increased amount) fancf<hg50/hg50> ZDB-PUB-181213-8
- fance (FA complementation group E): (increased amount) fance<hg48/hg48> ZDB-PUB-181213-8
- myoc (myocilin): (increased amount) myoc<ucl2/ucl2> (AB) ZDB-PUB-210213-9; (decreased amount) myoc<ucl2/ucl2> (AB) ZDB-PUB-210213-9
- bmerb1 (bMERB domain containing 1): (fertilization decreased rate) bmerb1<fdu302/+> (TU) ZDB-PUB-200519-4; (fertilization decreased rate) bmerb1<fdu302/fdu302> (TU) ZDB-PUB-200519-4
- elovl4b (ELOVL fatty acid elongase 4b): (lipid composition) elovl4b<z210/z210> (AB) ZDB-PUB-240212-4
- dcst2 (DC-STAMP domain containing 2): (male sterile) dcst2<vbc15/vbc15> (AB/TL) ZDB-PUB-220409-8
- park7 (parkinson protein 7): (skeletal muscle cell atrophied) park7<ub2000/ub2000> (AB/TU) ZDB-PUB-250109-181; (slow muscle cell decreased amount) park7<ub2000/ub2000> (AB/TU) ZDB-PUB-250109-181; (fast muscle cell decreased amount) park7<ub2000/ub2000> (AB/TU) ZDB-PUB-250109-181
- brca2 (BRCA2 DNA repair associated): (male sterile) brca2<kh52/kh52> ZDB-PUB-210815-5; (increased amount) brca2<hg45/hg45> ZDB-PUB-181213-8; (decreased fertility) brca2<hg45/hg45> ZDB-PUB-181213-8; 2 more
- smc1b (structural maintenance of chromosomes 1B): (phenotypic sex) smc1b<sa24631/sa24631> (TU) ZDB-PUB-210827-4; (male sterile) smc1b<sa24632/sa24632> (TU) ZDB-PUB-210827-4; (phenotypic sex) smc1b<sa24632/sa24632> (TU) ZDB-PUB-210827-4
- rbm46 (RNA binding motif protein 46): (decreased fecundity) rbm46<zf3601/zf3601> ZDB-PUB-210202-22; (male sterile) rbm46<zf3601/zf3601> ZDB-PUB-210202-22; (male sterile) rbm46<zf3600/zf3600> ZDB-PUB-210202-22; 1 more
- kiss2 (kisspeptin 2): (brain increased amount) kiss2<tlv10/tlv10> ZDB-PUB-200530-14
- ar (androgen receptor): (decreased fertility) ar<zf2132/zf2132> ZDB-PUB-171212-12; (pectoral fin breeding tubercle absent) ar<ihb1226/ihb1226> (AB) ZDB-PUB-180601-5; (anal fin decreased pigmentation) ar<ihb1226/ihb1226> (AB) ZDB-PUB-180601-5; 21 more
- ttn.2 (titin, tandem duplicate 2): (heart contraction decreased process quality) ttn.2<vcc14/+> ZDB-PUB-181026-11
- ddx4 (DEAD-box helicase 4): (sterile) ddx4<sa6158/sa6158> ZDB-PUB-140927-6
- lepa (leptin a): (decreased length) lepa<vu622/vu622> ZDB-PUB-210716-17; (decreased weight) lepa<vu622/vu622> ZDB-PUB-210716-17

Further genes annotated to more specific terms (53):
linc.sox4a, malat1, vrk1, gin10, unm_t30422, dnaaf1, cdc6, unm_t31371, fgf24, meioc, unm_t30367, mir34a, insl3, sox3, unm_zf3095, unm_t31367, unm_t30373, unm_t30475, ambra1a, unm_t31531, unm_t30371, imo, polg, adad1, spo11,
linc.thor, unm_t31448, unm_t30472, atm, unm_t31559, unm_t30405, mir202, agrp, lamc1, nr5a1a, unm_t30474, bmpr1bb, mgat1b, unm_t30449, hsf5, parn, cdt1, cdk21, unm_t31445, lhb, sycp1, pank2, nanos2, kif5ba, rpl12,
oip5-as1, unm_t30421, unm_t30476
